GO term: high-affinity lysine transmembrane transporter activity
Species: Caenorhabditis elegans
Database: Gene Ontology annotations
Description: Enables the transfer of lysine from one side of a membrane to the other. In high-affinity transport the transporter is able to bind the solute even if it is only present at very low concentrations.
Identifier: GO:0005292
Synonyms: high affinity lysine transmembrane transporter activity
Parent terms: is a high-affinity basic amino acid transmembrane transporter activity; is a L-lysine transmembrane transporter activity
Aspect: molecular function
Evidence codes: IBA biological aspect of ancestor

Genes annotated directly (1):
- slc-25A29 (Mitochondrial carnitine/acylcarnitine carrier protein CACL): enables, IBA
